GO term: ribonucleoside-diphosphate reductase complex
Species: Schizosaccharomyces pombe
Database: Gene Ontology annotations
Description: An enzyme complex composed of 2-4 or more subunits, which usually contains nonheme iron and requires ATP for catalysis. Catalyzes the formation of 2'-deoxyribonucleoside diphosphate from ribonucleoside diphosphate, using either thioredoxin disulfide or glutaredoxin disulfide as an acceptor.
Identifier: GO:0005971
Synonyms: ribonucleotide reductase complex; RNR complex
Parent terms: is a oxidoreductase complex; part of cytosol
Aspect: cellular component
Evidence codes: IBA biological aspect of ancestor; IPI physical interaction

Genes annotated directly (2):
- suc22 (ribonucleotide reductase small subunit Suc22): part of, IPI with cdc22 PMID:24652833
- cdc22 (ribonucleoside reductase large subunit Cdc22): part of, IPI with suc22 PMID:24652833; IBA
